Organism: Homo sapiens
Source: Enrichr library Rare Diseases AutoRIF Gene Lists
Set type: genes associated with a disease
Resource: https://amp.pharm.mssm.edu/geneshot/

Genes (326):
HBA1, ATF6, BAX, ATOH7, CD4, MYB, NOP10, SREBF2, INS, EDNRB, ARL13B, PHF21A, SPTLC2, BEST3, LHX4, ARNT, FLI1, DKC1, TNIP1, GFAP, RAD51B, GAD1, TAT, F2, PRPS1,
BTK, CBS, DLX1, NR1H3, FER, CCL2, BCL6, TINF2, TRPM2, CGA, RCC1, SHANK3, GET1, RPE, DDC, CTSD, ABCG8, UCP3, TGFB3, STAU2, SOAT2, SCT, PITX2, ABCG5, PTEN,
ANGPTL4, SF3B1, CETP, SCARB1, SREBF1, SIX6, PGC, FH, GNAQ, IRF3, SEMA7A, BCR, SST, DGAT2, APOA1, STXBP1, ATP8B1, BMP4, UBIAD1, DLX2, LAMA2, GALE, CD36, APOH, ADRB2,
LRP1, MAOA, HOXD13, FAIM2, PCSK9, CFI, SIN3A, BEST2, PTER, ATM, CRX, BRAF, LPA, TANK, FLT1, ABCA1, AGT, MMP3, FST, NAT2, GAL, GPIHBP1, NPC1L1, FADS2, GNB5,
CFH, BMPR1A, ELOVL4, EFHC2, ARHGEF1, PSAP, NPHP1, TERT, SLC4A11, CHST6, NEB, VHL, COL8A2, APOB, PER2, CSF3R, GGNBP2, RAN, CASP8, HLA-DRB1, ITK, APOC2, PCNA, CRP, OPTN,
ANGPTL3, CTC1, GLA, KRT3, AHI1, SHH, KRT12, ABCA4, EIF1AX, LRAT, ACD, TMEM67, OSBP, PTX3, ZEB1, RXRB, PKD2, RARA, HGS, POLE, LRP2, SALL4, ZEB2, CLU, LIPC,
BCL10, LDLRAP1, APOC3, PLTP, PPARGC1A, PGD, CCND1, ITCH, TSC1, GSN, CTNS, COIL, G6PD, UCP1, BEST1, MFN2, SCD, APOD, ARHGEF18, RPGRIP1L, BOK, CRB1, SAR1B, MMUT, IFI44,
GAN, CC2D2A, GAPDH, ADAMTS18, CHN1, BCO2, LCAT, STAR, ADORA1, RHOA, CPE, NDP, PIP, TGFBI, FKRP, KIT, SOD1, LDLR, NPL, APOE, HMGCR, DDIT3, LOX, ITGA6, OSBPL8,
ARMS2, CPLX3, PANX1, WT1, REN, ACAT2, ECD, TYR, GNA11, NPC1, LGI1, C6, SMPD1, CAPN5, DAG1, CEP290, TDRD7, MAL, APOL1, PON1, SIL1, PVR, TG, IRF7, COL8A1,
NHP2, APP, NPC2, SLC25A46, PTPN1, CYP11A1, C3, RAD51, DAP, DCAF17, ERG, TACSTD2, KDM5D, MAOB, TLR4, EBP, SPARC, MPG, UBC, HP, HTRA1, SLC25A12, RPGR, LPL, MYC,
MAB21L2, LMF1, IRS2, BAP1, MALT1, LAT, TSC2, CFB, VSX1, EPCAM, STS, NODAL, APOA5, CD68, APOM, LMX1B, RTEL1, WRAP53, BEST4, SPR, PTS, TNF, HMGCS1, GCAT, FRY,
ARID3B, ART1, CAD, GPX3, FAS, CASP3, PALM, SIX3, DHDDS, STRA6, IL6, SACS, MARCO, OFCC1, GNB1, BCO1, HMOX1, FOXC1, CD14, AFP, DTNB, CHD5, ARHGAP6, CD34, CAPRIN2,
BMF, HESX1, FES, ISG15, ABCG4, C2, NR2E3, PAX6, OPA1, PROX1, CSK, MPO, NRAS, ARC, HCCS, CYP1B1, RREB1, VEGFA, CAST, CBLIF, TBX2, IMMT, ACE, RHO, ABCG1,
PARN

Gene set: Fish-eye disease
